hemoglobin H disease
Mus musculus, Alliance of Genome Resources disease annotations

An alpha thalassemia that has material basis in contiguous gene deletion of the hemoglobin alpha-1 (HBA1) and alpha-2 (HBA2) genes on one chromosome 16, and a defect, deletional or nondeletional, in either HBA1 or HBA2 on the other.

Identifier: DOID:0110031
Synonyms: alpha thalassemia, haemoglobin H type; alpha thalassemia, hemoglobin H type; alpha-thalassemia intermedia; haemoglobin H disease; haemoglobin H disease, deletional; HBH
Parent terms: is a alpha thalassemia
Evidence codes: IEA electronic annotation

Associated genes (2):
- Hba-a1 (hemoglobin alpha, adult chain 1): implicated via orthology, IEA based on HBA1 (Hsa), HBA2 (Hsa)
- Hba-a2 (hemoglobin alpha, adult chain 2): implicated via orthology, IEA based on HBA1 (Hsa), HBA2 (Hsa)
